Gene list: laterality
Species: Homo sapiens
Database: Harmonizome dataset GeneRIF Biological Term Annotations
Set type: biological term
Association: gene-biological term associations from literature-supported statements describing functions of genes
Measurement: association by literature curation

Genes (8):
- BCOR (BCL6 corepressor)
- CFAP53 (cilia and flagella associated protein 53)
- DNAAF11 (dynein axonemal assembly factor 11)
- DRD2 (dopamine receptor D2)
- GREM2 (gremlin 2, DAN family BMP antagonist)
- NODAL (nodal growth differentiation factor)
- NPHP4 (nephrocystin 4)
- PITX2 (paired like homeodomain 2)
